Organism: Homo sapiens
Source: DGIdb

Targets (8):
- RXFP2 (relaxin family peptide receptor 2): DTC
- ADORA2A (adenosine A2a receptor): agonist; GuideToPharmacology
- ADORA2B (adenosine A2b receptor): agonist; GuideToPharmacology
- ADORA3 (adenosine A3 receptor): agonist; DTC, GuideToPharmacology
- RXFP1 (relaxin family peptide receptor 1): DTC
- ADORA1 (adenosine A1 receptor): agonist; GuideToPharmacology
- AVPR1B (arginine vasopressin receptor 1B): DTC
- MAPK1 (mitogen-activated protein kinase 1): DTC

Compound: NECA
